# X-linked Emery-Dreifuss muscular dystrophy

Organism: Homo sapiens
Source: Orphanet rare diseases and associated genes

Associated genes (2):
- EMD (emerin): disease-causing germline mutation(s)
- FHL1 (four and a half LIM domains 1): disease-causing germline mutation(s)

Identifier: ORPHA:98863
Parent terms: is a Emery-Dreifuss muscular dystrophy; is a Qualitative or quantitative defects of emerin
